GO term: exocyst
Species: Xenopus tropicalis
Database: Gene Ontology annotations
Description: A vesicle tethering complex peripherally associated with the plasma membrane that determines where vesicles dock and fuse. At least eight complex components are conserved between yeast and mammals.
Identifier: GO:0000145
Synonyms: exocyst complex; Sec6/8 complex
Parent terms: is a vesicle tethering complex; part of cell cortex
Aspect: cellular component
Evidence codes: IBA biological aspect of ancestor; IEA electronic annotation

Genes annotated directly (2):
- LOC105948196 (uncharacterized LOC105948196): part of, IEA
- exoc5 (exocyst complex component 5): part of, IBA

Genes annotated directly: part of, IEA; IBA (12):
exoc1, exoc2, exoc3, exoc3l1, exoc3l2, exoc3l4, exoc4, exoc6, exoc6b, exoc7, exoc8, tnfaip2
